GOBP_PROTEIN_O_LINKED_GLYCOSYLATION_VIA_GLUCOSE
Mus musculus, MSigDB 2026.2.Mm, GO biological process

protein O-linked glycosylation via glucose

Exact source: GO:0180059

Members (6):
- Gxylt1 (glucoside xylosyltransferase 1)
- Gxylt2 (glucoside xylosyltransferase 2)
- Poglut1 (protein O-glucosyltransferase 1)
- Poglut2 (protein O-glucosyltransferase 2)
- Poglut3 (protein O-glucosyltransferase 3)
- Xxylt1 (xyloside xylosyltransferase 1)
